MPO Gene-Phenotype Associations
Organism: Mus musculus (genes given as human orthologs)
Source: Harmonizome
observed phenotypes of transgenic mice collected from mouse phenotyping studies

EYA1, GSC, HOXA2, MSX1, TSHZ1 (absent malleus processus brevis; absence of the short projection extending from the base of the manubrium of the malleus which contacts the upper part of the tympanic membrane where the tympanic cavity makes a deep pocket (epitympanic pocket) surrounding the cartilaginous nodule (Mammalian Phenotype Ontology, MP_0003110))
ATR, FST, MEI4, TBPL2, WWOX (abnormal primary ovarian follicle morphology; any structural anomaly in the ovarian follicle prior to the appearance of an antrum, normally marked by developmental changes in the primary oocyte and follicular cells so that the latter form one or more layers of cuboidal or columnar cells; the follicle becomes surrounded by a sheath of stroma, the theca (Mammalian Phenotype Ontology, MP_0009362))
RARB, RARG (absent metoptic pilar; absence of the posterior border of the optic nerve foramen (Mammalian Phenotype Ontology, MP_0010705))
ECE1, GSC (absent external auditory canal)
ANKRD11, BMPER, FREM1, ITGB1BP1, MSX1 (abnormal metopic suture morphology; any structural anomaly of the dense, fibrous connective tissue joint between the frontal bone from the sagittal suture to the root of the nose; it is visible in neonates and juveniles, but it is frequently obliterated in some adult organisms (Mammalian Phenotype Ontology, MP_0003842))
C1QTNF5, CLN8, PANK2 (abnormal retinal rod cell inner segment morphology; any structural anomaly of the retinal rod cell region which contains the machinery of the cell (mitochondria, golgi, endoplasmic reticulum, etc) and where opsin molecules are assembled and passed to be part of the outer segment region (Mammalian Phenotype Ontology, MP_0008455))
ACSL4, CHST8, TIPARP (increased corpora lutea number; greater than normal numbers of yellow endocrine body formed in the ovary after follicle rupture in a given oestrous cycle (Mammalian Phenotype Ontology, MP_0002681))
GJA1, IL6 (abnormal respiratory transport; anomaly in the process of gas exchange (Mammalian Phenotype Ontology, MP_0002322))
CREB1, NTF3, RET (abnormal stellate ganglion morphology; any structural anomaly of the group of neurons formed by the fusion of the inferior cervical and first thoracic ganglia (Mammalian Phenotype Ontology, MP_0001017))
PAX7, ZEB1 (abnormal serous gland morphology; any structural anomaly of glands that secrete watery albuminous material that often contains enzymes (Mammalian Phenotype Ontology, MP_0008052))
ALDH1A2, FGFR2, TBX2 (conotruncal ridge hypoplasia; underdevelopment or reduced size of the pair of spiral mesenchymal swellings in the primordial ventricular outflow tract, that eventually fuse to form the conotruncal septum, dividing the subvalvular outflow tract and contributing to the membranous interventricular septum (Mammalian Phenotype Ontology, MP_0010587))
CHRD, ENTPD1 (increased neurotransmitter release; increased production or release of endogenous signaling molecules normally secreted by neurons that alter the behavior of neurons or effector cells (Mammalian Phenotype Ontology, MP_0008921))
PLXND1 (absent fetal ductus arteriosus; absence of the fetal vessel that connects the left pulmonary artery with the descending aorta (Mammalian Phenotype Ontology, MP_0010565))
GLIS3, INSM1 (decreased pancreatic epsilon cell number; reduction in the number of the endocrine cells found in the Islets of Langerhans that produce the hormone ghrelin (Mammalian Phenotype Ontology, MP_0009191))
LMX1A, SIX1, TBX1, VANGL2 (inner ear hypoplasia; underdevelopment or reduced size of inner ear structures, usually due to decreased cell number (Mammalian Phenotype Ontology, MP_0006286))
SIM1 (abnormal magnocellular neurosecretory cell morphology; any structural anomaly of the cells residing mainly in the hypothalamic supraoptic and paraventricular nuclei and in a number of smaller accessory cell groups between these two nuclei, and secrete the hormones oxytocin and vasopressin (Mammalian Phenotype Ontology, MP_0009467))
ETS1 (abnormal thymus subcapsular epithelium morphology; any structural anomaly of the epithelial cells lining the capsule and trabeculae of the thymus (Mammalian Phenotype Ontology, MP_0002369))
BMAL1 (abnormal plasma anion gap; measurement of the interval between the sum of routinely measured cations minus the sum of the routinely measured anions in the blood; the anion gap = (Na+ + K+) - (Cl- + HCO3-) where Na- is sodium, K+ is potassium, Cl- is chloride, and HCO3- is bicarbonate (Mammalian Phenotype Ontology, MP_0005624))
EDARADD, HOXC13, TWIST2 (loss of eyelid cilia; inability to retain the eyelashes (Mammalian Phenotype Ontology, MP_0000425))
BMP4, COL4A1, DMD, RGN (anterior subcapsular cataracts; a lens opacity localized beneath the anterior lens capsule (Mammalian Phenotype Ontology, MP_0010252))
APOE, CALCB, KCNK6, NOS3 (abnormal systemic vascular resistance; anomaly in the normal force opposing blood flow in the peripheral blood vessels (Mammalian Phenotype Ontology, MP_0004877))
AANAT (abnormal pineal gland physiology; any functional anomaly of the small flattened endocrine gland located in the depression between the superior colliculi of the brain (Mammalian Phenotype Ontology, MP_0011728))
OMA1, PRKG1 (abnormal brown adipose tissue thermogenesis; any anomaly in the process of heat production in brown adipocytes (Mammalian Phenotype Ontology, MP_0011699))
FOXG1 (decreased forebrain volume; decrease from the average range of forebrain volume compared to normal (Mammalian Phenotype Ontology, MP_0012559))
CRYAA, RB1 (abnormal lens fiber apoptosis; anomaly in the number of lens fibers cells undergoing programmed cell death (Mammalian Phenotype Ontology, MP_0008795))
PITX2 (absent gonadotrophs; absence of the anterior pituitary cells that can produce both follicle stimulating hormone (FSH) and luteinizing hormone (LH) (Mammalian Phenotype Ontology, MP_0008336))
RORA, SKOR2, TNFRSF1A, ZNF423 (abnormal cerebellar granule cell proliferation)
CHRD (abnormal brachiocephalic trunk morphology; any structural anomaly of the short first aortic arch branch and divides into the right subclavian artery and the right common carotid artery (Mammalian Phenotype Ontology, MP_0010663))
PAX6 (abnormal anterior stroma morphology; any structural anomaly of the anterior segment of the lamellated connective tissue layer of the cornea (Mammalian Phenotype Ontology, MP_0003093))
DMTF1, KMT2E, LZTS2, SERPINE2 (dilated seminal vesicles; an expansion in the lumen volume of either of the paired sac-like glandular structures situated posterolateral to the urinary bladder in the male and functioning as part of the reproductive system, as by stretching or distention (Mammalian Phenotype Ontology, MP_0013320))
